Organism: Xenopus tropicalis
Source: Alliance of Genome Resources disease annotations
Evidence codes: IEA electronic annotation

Associated genes (1):
- cog4 (component of oligomeric golgi complex 4): implicated via orthology, IEA based on COG4 (Hsa), cog4 (Dre), cogc-4 (Cel)

Disease: Saul-Wilson syndrome
A bone development disease characterized by early developmental delay primarily involving speech, distinct facial features, short stature, brachydactyly, clubfoot deformities, cataracts, and microcephaly that has material basis in heterozygous mutation in the COG4 gene on chromosome 16q22.1.
Identifier: DOID:0111673
Synonyms: MICROCEPHALIC OSTEODYSPLASTIC DYSPLASIA; microcephalic osteodysplastic dysplasia, Saul-Wilson type; SWILS
Parent terms: is a autosomal dominant disease; is a osteochondrodysplasia
